# Melanoma-Pancreatic Cancer Syndrome

Organism: Homo sapiens
Source: Rat Genome Database disease ontology annotations
Evidence codes: EXP inferred from experiment; IAGP association of genotype and phenotype

Genes annotated directly (1):
- CDKN2A (cyclin dependent kinase inhibitor 2A): EXP from CTD; IAGP from ClinVar; IAGP from OMIM; 35 more

Identifier: DOID:9005006
Synonyms: Familial Atypical Multiple Mole Melanoma-Pancreatic Carcinoma Syndrome; FAMMMPC; FAMMMPC Syndrome
Parent terms: is a pancreatic cancer; is a melanoma; is a syndrome; is a Hereditary Neoplastic Syndromes
